GUUGUGU
Mus musculus, miEAA, miRBase Seed family mature

microRNAs (4):
mmu-miR-669a-5p, mmu-miR-669f-5p, mmu-miR-669l-5p, mmu-miR-669p-5p
